ATG4D
Homo sapiens, miEAA, miRTarBase mature

microRNAs (2):
hsa-miR-101-3p, hsa-miR-34a-5p
